Organism: Xenopus tropicalis
Source: Gene Ontology annotations
Aspect: biological process
Evidence codes: IBA biological aspect of ancestor

Genes annotated directly (1):
- crtc3 (CREB regulated transcription coactivator 3): involved in, IBA

GO term: negative regulation of adenylate cyclase-activating adrenergic receptor signaling pathway
Any process that stops, prevents, or reduces the frequency, rate or extent of an adenylate cyclase-activating adrenergic receptor protein signaling pathway activity. An adrenergic receptor signaling pathway is the series of molecular signals generated as a consequence of an adrenergic receptor binding to one of its physiological ligands.
Identifier: GO:0071878
Synonyms: negative regulation of adrenergic receptor signaling pathway; negative regulation of adrenergic receptor signalling pathway
Parent terms: is a negative regulation of adenylate cyclase-activating G protein-coupled receptor signaling pathway
Regulates: negatively regulates adenylate cyclase-activating adrenergic receptor signaling pathway
